Organism: Homo sapiens
Source: miEAA, miRTarBase mature

microRNAs (18):
- hsa-miR-1285-5p
- hsa-miR-193a-3p
- hsa-miR-193b-3p
- hsa-miR-204-3p
- hsa-miR-2681-5p
- hsa-miR-30a-5p
- hsa-miR-30b-5p
- hsa-miR-30c-5p
- hsa-miR-30d-5p
- hsa-miR-30e-5p
- hsa-miR-335-5p
- hsa-miR-342-3p
- hsa-miR-4646-5p
- hsa-miR-4747-5p
- hsa-miR-5196-5p
- hsa-miR-615-3p
- hsa-miR-7849-3p
- hsa-miR-935

microRNA set: ASB3
